Organism: Homo sapiens
Source: Rat Genome Database disease ontology annotations
Evidence codes: IAGP association of genotype and phenotype; IDA direct assay; IEP expression pattern

Genes annotated directly (6):
- ACHE (acetylcholinesterase (Yt blood group)): IDA PMID:31129131 | susceptibility, IAGP PMID:31129131
- ABCB1 (ATP binding cassette subfamily B member 1): susceptibility, IAGP PMID:19625010
- NRG1 (neuregulin 1): susceptibility, IAGP PMID:22520967
- HCRT (hypocretin neuropeptide precursor): IEP PMID:22846875
- COMT (catechol-O-methyltransferase): IDA PMID:24902721
- CHRM5 (cholinergic receptor muscarinic 5): susceptibility, IAGP PMID:17608938

Further genes annotated to more specific terms (1):
- TRPV1 (transient receptor potential cation channel subfamily V member 1)

Disease: cannabis dependence
A drug dependence that involves the continued use of cannabis despite problems related to use of the substance.
Identifier: DOID:1849
Synonyms: marijuana dependence
Parent terms: is a hallucinogen dependence
Child terms with annotated genes: Cannabinoid Hyperemesis Syndrome (1)
